Disease: corneal dystrophy-perceptive deafness syndrome
Species: Caenorhabditis elegans
Database: Alliance of Genome Resources disease annotations
Description: A syndrome characterized by congenital corneal endothelial dystrophy and progressive, postlingual sensorineural hearing loss that has material basis in homozygous or compound heterozygous mutation in the SLC4A11 gene on chromosome 20p13.
Identifier: DOID:0111620
Synonyms: CDPD; CDPD1; congenital corneal dystrophy, progressive sensorineural deafness; Corneal Dystrophy and Perceptive Deafness; corneal dystrophy and sensorineural deafness; corneal dystrophy with progressive deafness
Parent terms: is a autosomal recessive disease; is a sensorineural hearing loss; is a syndrome; is a corneal dystrophy
Evidence codes: IEA electronic annotation

Associated genes (2):
- abts-3 (Bicarbonate transporter-like transmembrane domain-containing protein): implicated via orthology, IEA based on SLC4A11 (Hsa)
- abts-2 (Bicarbonate transporter-like transmembrane domain-containing protein): implicated via orthology, IEA based on SLC4A11 (Hsa)
